GO term: positive regulation of strand invasion
Species: Saccharomyces cerevisiae S288C
Database: Gene Ontology annotations
Description: Any process that increases the rate, frequency or extent of strand invasion. Strand invasion is the process in which the nucleoprotein complex (composed of the broken single-strand DNA and the recombinase) searches and identifies a region of homology in intact duplex DNA. The broken single-strand DNA displaces the like strand and forms Watson-Crick base pairs with its complement, forming a duplex in which each strand is from one of the two recombining DNA molecules.
Identifier: GO:0098530
Synonyms: positive regulation of Rad51-mediated strand invasion
Parent terms: is a positive regulation of DNA metabolic process; is a regulation of strand invasion
Regulates: positively regulates DNA strand invasion
Aspect: biological process
Evidence codes: IGI genetic interaction

Genes annotated directly (1):
- ZIP1 (Zip1p): acts upstream of or within, IGI with MPH1 PMID:32386601
